DisGeNET Gene-Disease Associations
Organism: Homo sapiens
Source: Harmonizome
Gene-disease associations sourced from curated repositories, GWAS catalogues, animal models and the scientific literature

## Orthostatic Hypotension
A form of hypotension characterized by a sudden fall in blood pressure that occurs when a person assumes a standing position. (Human Phenotype Ontology, HP_0001278)
Genes: CYB561, DBH

## Allergic Rhinoconjunctivitis
Genes: CD14, IL2RA, IL4R, ISG20, TLR4

## Parietal Cortical Atrophy
Genes: SACS, STUB1

## Fibromatosis, Palmar
Genes: ACTB, DES, EGFR, FN1, GAPDH, TGFA

## Supernumerary Lumbar Vertebra
Genes: HOXD11

## Intermediate Muscular Dystrophy
Genes: DMD

## Alpha Thalassemia Intermedia
Genes: HBA1, HBA2, PC

## Recurrent Hand Flapping
Genes: AFF2, ASXL3, HECW2, HERC2

## Herpetic Acute Necrotizing Encephalitis
Genes: IRF3, TICAM1, TLR3, TRAF3, UNC93B1

## Morton Neuroma
Genes: GZMM

## Triangular Shaped Proximal Phalanx
Genes: GDF5

## Bleeding Disorder
Genes: F5, MED12L, P2RY12, TBXA2R

## Feline Oral Squamous Cell Carcinoma
Genes: CSNK2A1, SERPINA7, TP53

## Ferrochelatase Deficiency
Genes: AREG, BTC, EREG, FECH

## Abnormality Of The Cheek
Genes: ATP6V0A2, KAT6B

## Rhodococcus Equi Infection
Genes: SLC11A1

## Mesoaxial Hand Polydactyly
The presence of a supernumerary finger (not a thumb) involving the third or fourth metacarpal with associated osseous syndactyly. (Human Phenotype Ontology, HP_0006159)
Genes: BBS10, CPLANE1, GLI3, HOXD13, MKKS, TFAP2B

## Osteomalacia Secondary To Drug
Genes: CYP24A1, CYP3A4, NR1I2, VDR

## Pyelonephritis Acute Necrotizing
Genes: PIM1

## Focal Palmoplantar Keratoderma With Joint Keratoses
Genes: DSG1

## Malaria Relapse
Genes: G6PD

## Subcutaneous Calcification
Deposition of calcium salts in subcutaneous tissue (i.e., the the lowermost layer of the integument). (Human Phenotype Ontology, HP_0007618)
Genes: HLA-DRB1, LMNA, RBM45, WRN

## Laryngeal Sarcoma
Genes: CD38

## Idiopathic Juxtafoveal Retinal Telangiectasia
Genes: CRB1

## Parenteral Nutrition Associated Liver Disease
Genes: ABCB4, IL1A, IL1B, PON1, TNF, XPR1

## Intestinal Infarction
Genes: MTHFR

## Stress/Infection-Induced Lactic Acidosis
A form of lactic acidemia that occurs in relation to stress or infection. (Human Phenotype Ontology, HP_0004897)
Genes: NADK2, SDHA, SDHAF1, SDHD

## Atypical Angina
Genes: LDLR

## Self-Healing Collodion Baby
Genes: ALOX12B, ALOXE3, CYP4F22, TGM1

## Melanomatosis
Genes: NRAS

